Stat2 (signal transducer and activator of transcription 2)
Mus musculus, TFLink, small-scale evidence

Targets (3):
- Irf7 (interferon regulatory factor 7): chromatin immunoprecipitation assay, inferred by curator [GTRD, TRRUST]; PMID 27924024, 29087512, 12768031
- Trp53 (transformation related protein 53): chromatin immunoprecipitation assay, inferred by curator [GTRD, TRRUST]; PMID 22198284, 29087512, 27924024
- Pdcd1 (programmed cell death 1): chromatin immunoprecipitation assay, inferred by curator [GTRD, TRRUST]; PMID 18771758, 29087512, 27924024
